Gene list: Adult-Onset Still Disease
Species: Homo sapiens
Database: Enrichr library DisGeNET
Set type: genes associated with a disease
Resource: https://www.disgenet.org

Genes (20):
- CD68 (CD68 molecule)
- CLU (clusterin)
- CXCL8 (C-X-C motif chemokine ligand 8)
- FAS (Fas cell surface death receptor)
- FASLG (Fas ligand)
- GCK (glucokinase)
- HLA-DRB1 (major histocompatibility complex, class II, DR beta 1)
- HMOX1 (heme oxygenase 1)
- ICAM1 (intercellular adhesion molecule 1)
- IFNG (interferon gamma)
- IL17A (interleukin 17A)
- IL18 (interleukin 18)
- IL1B (interleukin 1 beta)
- IL4 (interleukin 4)
- IL6 (interleukin 6)
- MAP4K3 (mitogen-activated protein kinase kinase kinase kinase 3)
- MEFV (MEFV innate immunity regulator, pyrin)
- MIF (macrophage migration inhibitory factor)
- TNF (tumor necrosis factor)
- TP53 (tumor protein p53)
